GO term: efflux transmembrane transporter activity
Species: Xenopus laevis
Database: Gene Ontology annotations
Description: Enables the transfer of a specific substance or related group of substances from the inside of the cell to the outside of the cell across a membrane.
Identifier: GO:0015562
Synonyms: efflux permease activity; efflux transporter activity
Parent terms: is a transmembrane transporter activity
Child terms with annotated genes: monoatomic cation efflux transmembrane transporter activity (2)
Aspect: molecular function
Evidence codes: IEA electronic annotation; ISS sequence or structural similarity

Genes annotated directly (3):
- abcg2.L (ATP binding cassette subfamily G member 2 (Junior blood group) L homeolog): enables, IEA
- abcg2.S (ATP binding cassette subfamily G member 2 (Junior blood group) S homeolog): enables, IEA
- xpr1.L (xenotropic and polytropic retrovirus receptor 1 L homeolog): enables, ISS

Further genes annotated to more specific terms (2):
slc39a9.L, slc39a9.S
